# 'de novo' AMP biosynthetic process (GO:0044208)

Organism: Mus musculus
Source: miEAA, GO Annotations indirect mature

microRNAs (29):
- mmu-miR-1195
- mmu-miR-1199-5p
- mmu-miR-124-3p
- mmu-miR-149-5p
- mmu-miR-1896
- mmu-miR-1943-5p
- mmu-miR-1946a
- mmu-miR-1952
- mmu-miR-298-5p
- mmu-miR-3064-5p
- mmu-miR-3085-3p
- mmu-miR-3089-5p
- mmu-miR-3110-5p
- mmu-miR-329-3p
- mmu-miR-345-5p
- mmu-miR-362-3p
- mmu-miR-362-5p
- mmu-miR-363-5p
- mmu-miR-466f-3p
- mmu-miR-466i-3p
- mmu-miR-467f
- mmu-miR-511-5p
- mmu-miR-5125
- mmu-miR-532-5p
- mmu-miR-546
- mmu-miR-653-5p
- mmu-miR-665-3p
- mmu-miR-709
- mmu-miR-876-5p
